PD242453
Homo sapiens, Probes & Drugs

Targets (6):
- CASP3 (caspase 3): biochemical pActivity 4.82
- KMT2A (lysine methyltransferase 2A): biochemical pActivity 4.55
- MEN1 (menin 1): biochemical pActivity 4.55
- SENP6 (SUMO specific peptidase 6): biochemical pActivity 4.59
- SENP7 (SUMO specific peptidase 7): biochemical pActivity 4.87
- SENP8 (SUMO peptidase family member, NEDD8 specific): biochemical pActivity 4.36
